Organism: Mus musculus
Source: miEAA, GO Annotations indirect mature

microRNAs (1):
mmu-miR-297a-5p

microRNA set: lysosomal HOPS complex (GO:1902501)
